microRNA set: CXCL6
Species: Homo sapiens
Database: miEAA, NPInter mature

microRNAs (11):
hsa-miR-1248, hsa-miR-1285-3p, hsa-miR-1322, hsa-miR-3148, hsa-miR-3153, hsa-miR-4270, hsa-miR-511-5p, hsa-miR-548d-3p, hsa-miR-590-3p, hsa-miR-612, hsa-miR-936
